Organism: Rattus norvegicus
Source: Alliance of Genome Resources disease annotations
Evidence codes: IEA electronic annotation

Associated genes (1):
- Adam9 (ADAM metallopeptidase domain 9): implicated via orthology, IEA based on ADAM9 (Hsa), Adam9 (Mmu)

Disease: cone-rod dystrophy 9
A cone-rod dystrophy that has material basis in homozygous or compound heterozygous mutation in the ADAM9 gene on chromosome 8p11.
Identifier: DOID:0111020
Synonyms: ADAM9-related condition; CORD9
Parent terms: is a cone-rod dystrophy
